Compound: dynorphin A-(1-8)
Species: Homo sapiens
Database: Probes & Drugs

Targets (4):
- MRGPRX2 (MAS related GPR family member X2): cellular pActivity 4.24
- OPRD1 (opioid receptor delta 1): partial agonist; biochemical pActivity 8.4; cellular pActivity 8.07
- OPRK1 (opioid receptor kappa 1): agonist; biochemical pActivity 8.95; cellular pActivity 8.34
- OPRM1 (opioid receptor mu 1): agonist; biochemical pActivity 8.4; cellular pActivity 7.45
